SOX1-OT
Homo sapiens, Enrichr library lncHUB lncRNA Co-Expression

Set type: genes whose expression correlates most with the named gene across public RNA-seq samples
Resource: https://amp.pharm.mssm.edu/lnchub/

Genes (100):
DIRAS1, PCDHGB6, ASTN1, SHISA7, OTUD7A, ATAT1, GPM6B, CLIP3, ZDHHC22, SYT11, TMEM200C, PCDHGA5, C12orf76, PCDHGB2, MAP2, GPM6A, MMD2, NACC2, SOX1, PCDHGB5, GRIA3, RFTN2, SLC35F1, APBA2, PNMA3,
CSPG5, NLGN2, NRXN2, ADGRB3, PHLPP1, ATP6V1G2, VSTM2B, ABR, THRA, LRRTM3, PCDHGA6, CACNG7, MTSS2, NRG3, TMOD2, TRIM9, PPP2R2B, ELFN1, TYRO3, B3GAT1, TAFA5, CCDC140, MGAT5B, APBB1, DEAF1,
PCDHGC5, GAREM2, CDK5R1, PCDHGB7, TMEM132B, GRIK4, NTRK3, NR2E1, PCDHGA8, GDF1, ASPNAT, GPRC5B, DIPK1C, APC2, CERS1, PCDHGA11, IQCK, PCDHGB4, LINGO1, NLGN3, GNAO1, PCDHGA1, SOX6, KCNJ9, PCDHGA3,
ATP1B2, PCDHGA9, PCDHGB3, DCLK2, DPYSL4, PCDHGA7, PCDHGA10, PCDHGA4, ASIC1, NRXN1, SLITRK2, FEZ1, PDZD4, DNAJC18, GSG1L, LGI3, SEPTIN3, WSCD1, PCDHGA12, PCDHGB1, CELF5, PCDHGA2, PCDHGC3, PCDHGC4, JPH3
